Disease: immunodeficiency 21
Species: Drosophila melanogaster
Database: Alliance of Genome Resources disease annotations
Description: A primary immunodeficiency disease characterized by profoundly decreased or absent monocytes, B lymphocytes, natural killer (NK) lymphocytes, and circulating and tissue dendritic cells with normal or nearly normal T cell numbers that has material basis in heterozygous mutation in the GATA2 gene on chromosome 3q21.3.
Identifier: DOID:0111947
Synonyms: COMBINED IMMUNODEFICIENCY WITH SUSCEPTIBILITY TO MYCOBACTERIAL, VIRAL, AND FUNGAL INFECTIONS; DCML; dendritic cell, monocyte, B and NK lymphoid deficiency; DENDRITIC CELL, MONOCYTE, B LYMPHOCYTE, AND NATURAL KILLER LYMPHOCYTE DEFICIENCY; GATA2 deficiency; IMD21
Parent terms: is a autosomal dominant disease; is a primary immunodeficiency disease
Evidence codes: IEA electronic annotation

Associated genes (1):
- grn (grain): implicated via orthology, IEA based on GATA2 (Hsa) | marker via orthology, IEA based on GATA2 (Hsa)
